Organism: Homo sapiens
Source: TISSUES (Jensen lab), knowledge channel; confidence from 1 to 5
Aspect: BrendaTissueOBO

Genes annotated directly: confidence 4, UniProtKB-RC (10):
- AQP1 (aquaporin 1 (Colton blood group))
- CD44 (CD44 molecule (IN blood group))
- CHI3L2 (chitinase 3 like 2)
- CILP (cartilage intermediate layer protein)
- GDF5 (growth differentiation factor 5)
- HSPA5 (heat shock protein family A (Hsp70) member 5)
- SLC2A1 (solute carrier family 2 member 1)
- SLC2A3 (solute carrier family 2 member 3)
- SLC2A9 (solute carrier family 2 member 9)
- SYVN1 (synoviolin 1)

Term: joint
The point of contact between elements of an animal skeleton with the parts that surround and support it.
Identifier: BTO:0001686
Parent terms: is a connective tissue
Child terms with annotated genes: articular cartilage (10)
